# Elevated expression in Ependymal cells (cell type) (part 3 of 3)

Organism: Homo sapiens
Source: Human Protein Atlas

Genes, continued:
- AMZ2: (cell type enhanced, 390.3 nCPM)
- HEPACAM: (cell type enhanced, 76.2 nCPM)
- HSPA1L: (cell type enhanced, 2.7 nCPM)
- STX16: (group enriched, 43.7 nCPM)
- DIXDC1 (DIX domain containing 1): (cell type enhanced, 245.0 nCPM)
- KIAA0408: (cell type enhanced, 7.9 nCPM)
- OR14J1: (cell type enriched, 63.3 nCPM)
- LRP11: (cell type enhanced, 71.1 nCPM)
- WBP1: (cell type enhanced, 24.6 nCPM)
- VEGFC: (cell type enhanced, 73.6 nCPM)
- VASN: (cell type enhanced, 6.8 nCPM)
- SLITRK5: (cell type enhanced, 31.0 nCPM)
- PCDHGA6: (cell type enhanced, 7.2 nCPM)
- TTC29: (group enriched, 1066.1 nCPM)
- GALNT16: (cell type enhanced, 52.7 nCPM)
- NCS1 (neuronal calcium sensor 1): (cell type enhanced, 61.2 nCPM)
- MAOB (monoamine oxidase B): (cell type enhanced, 250.7 nCPM)
- CLN3: (cell type enhanced, 8.4 nCPM)
- LMLN: (cell type enhanced, 130.7 nCPM)
- AK9: (cell type enhanced, 354.1 nCPM)
- LCTL: (cell type enhanced, 2.8 nCPM)
- CLEC3B: (cell type enhanced, 121.1 nCPM)
- FAN1: (cell type enhanced, 33.4 nCPM)
- DYRK1B: (cell type enhanced, 18.3 nCPM)
- ENSG00000285585: (cell type enhanced, 20.1 nCPM)
- PIGW: (cell type enhanced, 3.3 nCPM)
- MOSMO: (cell type enhanced, 57.9 nCPM)
- VWC2L: (cell type enhanced, 48.6 nCPM)
- SPECC1L (sperm antigen with calponin homology and coiled-coil domains 1 like): (group enriched, 115.2 nCPM)
- ITCH: (cell type enhanced, 107.5 nCPM)
- ROGDI: (cell type enhanced, 18.1 nCPM)
- FUT9: (cell type enhanced, 565.8 nCPM)
- ECM2: (cell type enhanced, 130.5 nCPM)
- GRIK4: (cell type enhanced, 321.1 nCPM)
- NIM1K (NIM1 serine/threonine protein kinase): (cell type enhanced, 79.2 nCPM)
- ZIC5: (group enriched, 15.2 nCPM)
- KCTD8: (cell type enhanced, 309.2 nCPM)
- CFAP52: (cell type enhanced, 555.1 nCPM)
- TLN2: (cell type enhanced, 714.4 nCPM)
- CFAP70: (cell type enhanced, 1125.6 nCPM)
- EEF1G: (cell type enhanced, 30.7 nCPM)
- DIPK2A: (cell type enhanced, 173.1 nCPM)
- PPP2R2C (protein phosphatase 2 regulatory subunit Bgamma): (cell type enhanced, 127.0 nCPM)
- PRRT2: (cell type enhanced, 72.2 nCPM)
- GRAMD2A: (cell type enhanced, 146.4 nCPM)
- GMNC: (cell type enhanced, 33.1 nCPM)
- TMEM47 (transmembrane protein 47): (cell type enhanced, 225.7 nCPM)
- RGS22: (cell type enhanced, 526.7 nCPM)
- CCDC175 (coiled-coil domain containing 175): (cell type enhanced, 187.7 nCPM)
- SLC1A3: (cell type enhanced, 1345.4 nCPM)
- PCDHA4: (cell type enhanced, 1.8 nCPM)
- PDE8B: (cell type enhanced, 68.4 nCPM)
- SRCAP: (cell type enhanced, 16.9 nCPM)
- CIBAR2: (cell type enhanced, 84.9 nCPM)
- INO80B: (cell type enhanced, 6.5 nCPM)
- NPHP1: (cell type enhanced, 312.7 nCPM)
- PASK (PAS domain containing serine/threonine kinase): (cell type enhanced, 32.1 nCPM)
- CIMIP5: (cell type enhanced, 64.4 nCPM)
- FGF14 (fibroblast growth factor 14): (cell type enhanced, 863.3 nCPM)
- COLEC12: (cell type enhanced, 293.3 nCPM)
- SALL3: (cell type enhanced, 33.5 nCPM)
- TRDMT1: (cell type enhanced, 215.4 nCPM)
- SLC7A11: (cell type enhanced, 304.9 nCPM)
- ERICH6B: (cell type enhanced, 12.4 nCPM)
- ZNF436: (cell type enhanced, 4.2 nCPM)
- RAB43: (cell type enhanced, 4.7 nCPM)
- CENPS: (cell type enhanced, 15.3 nCPM)
- NRBP2 (nuclear receptor binding protein 2): (cell type enhanced, 83.6 nCPM)
- DAW1: (group enriched, 309.4 nCPM)
- ANKRD26: (cell type enhanced, 487.6 nCPM)
- IL27RA: (cell type enhanced, 8.1 nCPM)
- ALX4: (cell type enhanced, 17.1 nCPM)
- IFT56: (cell type enhanced, 202.7 nCPM)
- ZNF717: (cell type enhanced, 115.6 nCPM)
- KYAT1 (kynurenine aminotransferase 1): (cell type enhanced, 25.4 nCPM)
- ZNF251 (zinc finger protein 251): (cell type enhanced, 33.7 nCPM)
- BCO2: (cell type enhanced, 172.2 nCPM)
- CPEB1: (cell type enhanced, 68.5 nCPM)
- NPIPA1: (cell type enhanced, 44.2 nCPM)
- CCDC33: (cell type enhanced, 50.0 nCPM)
- CFAP20DC: (cell type enhanced, 97.3 nCPM)
- IFT46: (cell type enhanced, 92.8 nCPM)
- KBTBD4: (cell type enhanced, 6.9 nCPM)
- POLR2J3-UPK3BL2: (cell type enhanced, 1.0 nCPM)
- LRRC74B: (cell type enhanced, 333.2 nCPM)
- PTGR2: (cell type enhanced, 32.5 nCPM)
- PRIMA1: (cell type enhanced, 21.7 nCPM)
- FRMPD2: (cell type enhanced, 553.8 nCPM)
- MEIS2: (cell type enhanced, 932.7 nCPM)
- PPP1R14C: (cell type enhanced, 173.1 nCPM)
- CHST3: (cell type enhanced, 49.3 nCPM)
- ZFHX2: (cell type enhanced, 137.0 nCPM)
- PSMA6: (group enriched, 25.7 nCPM)
- FAM81A: (cell type enhanced, 180.0 nCPM)
- RHPN1: (cell type enhanced, 46.6 nCPM)
- CFAP69: (cell type enhanced, 506.6 nCPM)
- THNSL1: (cell type enhanced, 6.5 nCPM)
- PSMA2: (cell type enhanced, 5.5 nCPM)
- E2F7: (cell type enhanced, 43.8 nCPM)
- GAL3ST3: (cell type enhanced, 4.5 nCPM)
- MISO1: (cell type enhanced, 25.9 nCPM)
- C8orf34: (cell type enhanced, 2521.4 nCPM)
- AGBL1 (AGBL carboxypeptidase 1): (cell type enhanced, 1755.1 nCPM)
- TMEM158: (cell type enhanced, 57.8 nCPM)
- EIF3C: (cell type enhanced, 24.2 nCPM)
- CADM3: (cell type enhanced, 61.4 nCPM)
- SDR42E2 (short chain dehydrogenase/reductase family 42E, member 2): (cell type enriched, 56.8 nCPM)
- PRAG1: (cell type enhanced, 53.0 nCPM)
- PROS1 (protein S): (cell type enhanced, 305.1 nCPM)
- GPR162: (cell type enhanced, 59.4 nCPM)
- TTC12: (cell type enhanced, 166.0 nCPM)
- LSM14A: (cell type enhanced, 173.4 nCPM)
- DTNA: (cell type enhanced, 1605.0 nCPM)
- ENTREP3: (cell type enhanced, 5.4 nCPM)
- WDR49: (cell type enhanced, 1533.8 nCPM)
- MDH1B: (cell type enhanced, 79.1 nCPM)
- C1QTNF8: (cell type enhanced, 13.7 nCPM)
- CCDC40: (cell type enhanced, 298.7 nCPM)
- LIPJ (lipase family member J): (group enriched, 28.1 nCPM)
- CASP8AP2: (cell type enhanced, 30.8 nCPM)
- CDH2: (cell type enhanced, 382.0 nCPM)
- ELL3: (cell type enhanced, 1.2 nCPM)
- ST6GALNAC6 (ST6 N-acetylgalactosaminide alpha-2,6-sialyltransferase 6): (cell type enhanced, 15.8 nCPM)
- SHANK3: (cell type enhanced, 40.9 nCPM)
- ACBD7: (cell type enhanced, 16.1 nCPM)
- SOX6: (cell type enhanced, 1639.0 nCPM)
- GPR135: (cell type enhanced, 79.4 nCPM)
- LY6G5B: (group enriched, 4.2 nCPM)
- OR2J2: (cell type enriched, 42.6 nCPM)
- FER1L5: (cell type enhanced, 27.0 nCPM)
- BCAP29: (cell type enhanced, 39.2 nCPM)
- SCARF1: (cell type enhanced, 4.7 nCPM)
- BAIAP3 (BAI1 associated protein 3): (cell type enhanced, 273.7 nCPM)
- TRIL: (cell type enhanced, 62.7 nCPM)
- LRFN4: (cell type enhanced, 25.3 nCPM)
- ZFHX4: (cell type enhanced, 278.8 nCPM)
- ZDHHC14: (cell type enhanced, 397.0 nCPM)
- TRPC6: (cell type enhanced, 247.3 nCPM)
- KIAA1755: (cell type enhanced, 41.4 nCPM)
- DNAH2: (cell type enhanced, 204.4 nCPM)
- RHOA: (cell type enhanced, 58.8 nCPM)
- DRC9: (cell type enhanced, 327.4 nCPM)
- DNAAF6: (cell type enhanced, 32.7 nCPM)
- ZNF235: (cell type enhanced, 109.6 nCPM)
- EFNA4 (ephrin A4): (cell type enhanced, 1.7 nCPM)
- ANTXR1: (cell type enhanced, 335.1 nCPM)
- PPP4R4: (group enriched, 33.1 nCPM)
- ZNF559: (group enriched, 43.0 nCPM)
- ZNF511-PRAP1: (cell type enhanced, 11.6 nCPM)
- CROCC: (cell type enhanced, 212.5 nCPM)
- ZNF177: (cell type enhanced, 17.3 nCPM)
- SDK1: (cell type enhanced, 1133.6 nCPM)
- PCDHB12: (cell type enhanced, 4.0 nCPM)
- CFAP47: (cell type enhanced, 1694.7 nCPM)
- NRG3: (cell type enhanced, 3009.9 nCPM)
- STXBP4 (syntaxin binding protein 4): (cell type enhanced, 313.9 nCPM)
- MLLT6: (cell type enhanced, 44.9 nCPM)
- SLC71A1: (cell type enhanced, 15.4 nCPM)
- REEP2: (cell type enhanced, 36.9 nCPM)
- C6orf118: (cell type enhanced, 333.5 nCPM)
- ARHGAP40: (cell type enhanced, 10.9 nCPM)
- HEPN1: (cell type enhanced, 33.9 nCPM)
- AGBL4: (cell type enhanced, 2912.5 nCPM)
- GRIN3B: (cell type enhanced, 13.2 nCPM)
- KIAA0825: (cell type enhanced, 1262.9 nCPM)
- FAM181B: (cell type enhanced, 65.6 nCPM)
- PCDHGA2 (protocadherin gamma subfamily A, 2): (cell type enhanced, 1.4 nCPM)
- OR11A1: (group enriched, 5.4 nCPM)
- ZNF197: (cell type enhanced, 47.5 nCPM)
- HEATR5A: (cell type enhanced, 172.7 nCPM)
- BMP7: (cell type enhanced, 150.0 nCPM)
- EXOSC3: (cell type enhanced, 24.4 nCPM)
- MYG1: (cell type enhanced, 11.9 nCPM)
- CCDC148: (cell type enhanced, 255.7 nCPM)
- ADCY2: (cell type enhanced, 987.9 nCPM)
- S1PR3: (cell type enhanced, 21.0 nCPM)
- PLA2G4B: (group enriched, 10.0 nCPM)
- L3MBTL1: (cell type enhanced, 17.5 nCPM)
- ARHGEF33: (cell type enhanced, 70.7 nCPM)
- PIH1D2: (cell type enhanced, 102.3 nCPM)
- MCM8: (cell type enhanced, 8.2 nCPM)
- SPATC1L: (cell type enhanced, 3.9 nCPM)
- DET1 (DET1 partner of COP1 E3 ubiquitin ligase): (cell type enhanced, 13.7 nCPM)
- VPS53: (cell type enhanced, 244.7 nCPM)
- ARHGEF10: (group enriched, 85.4 nCPM)
- PCDHGA9: (cell type enhanced, 1.3 nCPM)
- USP29: (cell type enhanced, 1.1 nCPM)
- CFAP46: (cell type enhanced, 592.2 nCPM)
- DOCK7: (cell type enhanced, 348.8 nCPM)
- DCLK1: (cell type enhanced, 323.8 nCPM)
- CPT1B: (cell type enhanced, 5.5 nCPM)
- DSE: (cell type enhanced, 395.2 nCPM)
- SPNS1: (cell type enhanced, 9.9 nCPM)
- CIDEB: (cell type enhanced, 4.7 nCPM)
- DNAAF4: (cell type enhanced, 195.6 nCPM)
- PCGF2: (cell type enhanced, 20.6 nCPM)
- CTSO: (cell type enhanced, 19.3 nCPM)
- AGPAT1: (cell type enhanced, 20.0 nCPM)
- ZNF410: (cell type enhanced, 45.2 nCPM)
- HYPK (huntingtin interacting protein K): (group enriched, 17.8 nCPM)
- C1GALT1C1: (cell type enhanced, 9.4 nCPM)
- C1orf141: (cell type enhanced, 51.4 nCPM)
- CHRNB1: (cell type enhanced, 2.0 nCPM)
- PYCR3 (pyrroline-5-carboxylate reductase 3): (cell type enhanced, 9.7 nCPM)
- NFKBIL1: (cell type enhanced, 8.4 nCPM)
- GSTT2B: (cell type enhanced, 2.5 nCPM)
- GOSR2: (cell type enhanced, 20.0 nCPM)
- KCTD15: (cell type enhanced, 26.5 nCPM)
- FAM124A: (cell type enhanced, 100.9 nCPM)
- PPAN: (group enriched, 4.1 nCPM)
- HSF1: (cell type enhanced, 21.0 nCPM)
- FAIM2 (Fas apoptotic inhibitory molecule 2): (cell type enhanced, 108.9 nCPM)
- RABL2B: (cell type enhanced, 95.2 nCPM)
- SACK1H: (group enriched, 5.6 nCPM)
- SAMD1: (cell type enhanced, 11.9 nCPM)
- PNMA8C: (cell type enhanced, 54.5 nCPM)
- DNAAF3 (dynein axonemal assembly factor 3): (cell type enhanced, 23.6 nCPM)
- FNIP1: (group enriched, 219.2 nCPM)
- RNF103: (cell type enhanced, 21.6 nCPM)
- SLC12A7: (cell type enhanced, 43.8 nCPM)
- ZMAT1: (cell type enhanced, 245.3 nCPM)
- PHYHIPL: (cell type enhanced, 318.6 nCPM)
- ZNF8 (zinc finger protein 8): (group enriched, 10.1 nCPM)
- SNCAIP: (cell type enhanced, 432.2 nCPM)
- ID3: (cell type enhanced, 30.8 nCPM)
- ZSCAN1: (cell type enhanced, 28.8 nCPM)
- SGSM1: (cell type enhanced, 162.8 nCPM)
- LRRC46: (cell type enhanced, 87.6 nCPM)
- SLIT2 (slit guidance ligand 2): (cell type enhanced, 521.9 nCPM)
- ST6GALNAC2: (cell type enhanced, 61.8 nCPM)
- PLXNB3: (cell type enhanced, 13.8 nCPM)
- ZIC2: (cell type enhanced, 28.5 nCPM)
- ANKK1: (cell type enhanced, 11.9 nCPM)
- CFAP77 (cilia and flagella associated protein 77): (cell type enhanced, 210.7 nCPM)
- ZGPAT: (cell type enhanced, 6.4 nCPM)
- ZBBX: (group enriched, 1090.3 nCPM)
- PREX2: (cell type enhanced, 559.0 nCPM)
- CFAP263: (group enriched, 103.7 nCPM)
- PRR29: (group enriched, 154.6 nCPM)
- RTN1: (cell type enhanced, 340.8 nCPM)
- HHAT (hedgehog acyltransferase): (cell type enhanced, 162.0 nCPM)
- PDCD6: (cell type enhanced, 44.7 nCPM)
- IFT27 (intraflagellar transport 27): (cell type enhanced, 127.1 nCPM)
- PABPN1 (poly(A) binding protein nuclear 1): (cell type enhanced, 162.0 nCPM)
- RIGI: (cell type enhanced, 32.4 nCPM)
- ZNF852: (cell type enhanced, 9.1 nCPM)
- ZNF487: (cell type enhanced, 122.8 nCPM)
- ZNF100: (cell type enhanced, 36.0 nCPM)
- CDRT4: (cell type enhanced, 110.7 nCPM)
- RADIL: (cell type enhanced, 53.5 nCPM)
- NPHP3: (group enriched, 73.3 nCPM)
- POU3F4: (cell type enhanced, 9.3 nCPM)
- SPATS1: (group enriched, 10.6 nCPM)
- MRAP (melanocortin 2 receptor accessory protein): (cell type enhanced, 12.8 nCPM)
- ZCCHC18 (zinc finger CCHC-type containing 18): (cell type enhanced, 4.7 nCPM)
- ARK2C (arkadia (RNF111) C-terminal like ring finger ubiquitin ligase 2C): (cell type enhanced, 75.5 nCPM)
- PAQR6: (cell type enhanced, 22.3 nCPM)
- FLACC1: (cell type enhanced, 168.9 nCPM)
- NME5: (cell type enhanced, 328.2 nCPM)
- TMEM232: (cell type enhanced, 3597.6 nCPM)
- CFAP206 (cilia and flagella associated protein 206): (group enriched, 105.6 nCPM)
- IFT54: (cell type enhanced, 186.0 nCPM)
- SAXO6: (cell type enhanced, 80.4 nCPM)
- USP43: (cell type enhanced, 185.2 nCPM)
- IQANK1: (cell type enhanced, 59.8 nCPM)
- PCDHGC3 (protocadherin gamma subfamily C, 3): (cell type enhanced, 95.4 nCPM)
- PNPO: (cell type enhanced, 11.0 nCPM)
- DEPDC5: (group enriched, 30.0 nCPM)
- DOC2A: (group enriched, 226.0 nCPM)
- CABCOCO1: (cell type enhanced, 398.7 nCPM)
- MAPK15: (group enriched, 134.2 nCPM)
- COL4A6: (cell type enhanced, 162.5 nCPM)
- BMP3: (cell type enhanced, 39.6 nCPM)
- RXRB: (cell type enhanced, 11.0 nCPM)
- SPAG17: (cell type enhanced, 1673.1 nCPM)
- BX664615.2: (cell type enhanced, 2.7 nCPM)
- TNFSF12: (cell type enhanced, 7.3 nCPM)
- CFAP300: (group enriched, 145.6 nCPM)
- DCLK2: (cell type enhanced, 418.3 nCPM)
- ADCY8: (cell type enhanced, 75.4 nCPM)
- STK33 (serine/threonine kinase 33): (cell type enhanced, 1207.5 nCPM)
- PACRG: (cell type enhanced, 1417.8 nCPM)
- IGSF9B (immunoglobulin superfamily member 9B): (cell type enhanced, 103.3 nCPM)
- AC145212.1: (group enriched, 78.4 nCPM)
- CRISPLD1: (cell type enhanced, 227.3 nCPM)
- LYPD1: (cell type enhanced, 52.3 nCPM)
- MIEF2: (cell type enhanced, 6.6 nCPM)
- BCL2L14: (cell type enhanced, 38.4 nCPM)
- SLC16A1: (cell type enhanced, 50.0 nCPM)
- ZSWIM4: (cell type enhanced, 11.0 nCPM)
- DNAL1: (cell type enhanced, 116.2 nCPM)
- UNC79: (cell type enhanced, 245.9 nCPM)
- SULT1A1: (cell type enhanced, 25.4 nCPM)
- DYNLT5: (cell type enhanced, 840.6 nCPM)
- DTHD1: (cell type enhanced, 1132.4 nCPM)
- APC2: (cell type enhanced, 47.5 nCPM)
- OR10C1: (cell type enriched, 1.0 nCPM)
- TMEM265: (group enriched, 7.2 nCPM)
- MGAT4D: (cell type enhanced, 33.0 nCPM)
- DCAF15 (DDB1 and CUL4 associated factor 15): (cell type enhanced, 9.3 nCPM)
- CFAP100: (cell type enhanced, 313.9 nCPM)
- KLHDC8A: (cell type enhanced, 69.2 nCPM)
- GPR39: (cell type enhanced, 126.8 nCPM)
- SCN9A: (cell type enhanced, 167.2 nCPM)
- ACOT11: (cell type enhanced, 294.8 nCPM)
- TNKS: (cell type enhanced, 311.1 nCPM)
- HSPB2 (heat shock protein family B (small) member 2): (cell type enhanced, 1.7 nCPM)
- FOXB1: (cell type enhanced, 5.8 nCPM)
- TOGARAM2: (cell type enhanced, 698.6 nCPM)
- PPP1R12B (protein phosphatase 1 regulatory subunit 12B): (cell type enhanced, 985.5 nCPM)
- FAM181A (family with sequence similarity 181 member A): (group enriched, 20.5 nCPM)
- TNFSF13: (cell type enhanced, 5.8 nCPM)
- SPICE1: (cell type enhanced, 83.5 nCPM)
- ASTN2: (cell type enhanced, 909.5 nCPM)
- FBXW10B: (group enriched, 5.2 nCPM)
- CFAP73: (group enriched, 503.3 nCPM)
- CEP126: (cell type enhanced, 836.5 nCPM)
- KCNK13: (cell type enhanced, 74.5 nCPM)
- PTEN: (cell type enhanced, 183.9 nCPM)
- CDKL2: (cell type enhanced, 58.5 nCPM)
- ZNF223: (group enriched, 4.5 nCPM)
- EFHC1: (cell type enhanced, 456.8 nCPM)
- CCDC157: (cell type enhanced, 46.7 nCPM)
- RNF182: (cell type enhanced, 37.9 nCPM)
- PTP4A1: (cell type enhanced, 34.1 nCPM)
- PCDHGB4: (cell type enhanced, 6.2 nCPM)
- GRAMD2B: (cell type enhanced, 629.7 nCPM)
- GON7: (cell type enhanced, 19.3 nCPM)
- IBTK: (cell type enhanced, 86.3 nCPM)
- NAALAD2: (cell type enhanced, 19.6 nCPM)
- CALY: (cell type enhanced, 195.5 nCPM)
- NELL2: (cell type enhanced, 497.8 nCPM)
- PRKG1: (cell type enhanced, 1729.0 nCPM)
- TGFB2: (cell type enhanced, 145.5 nCPM)
- AS3MT: (cell type enhanced, 15.9 nCPM)
- ARMC2: (cell type enhanced, 574.3 nCPM)
- GPS2: (cell type enhanced, 23.3 nCPM)
- RSPH4A: (group enriched, 90.6 nCPM)
- TMEM108: (cell type enhanced, 397.7 nCPM)
- CCDC8 (coiled-coil domain containing 8 subunit of 3M complex): (cell type enhanced, 28.4 nCPM)
- ENSG00000285920: (group enriched, 4.4 nCPM)
- VARS2: (cell type enhanced, 11.5 nCPM)
- DCDC1: (cell type enhanced, 1942.2 nCPM)
- CCDC60 (coiled-coil domain containing 60): (cell type enhanced, 474.1 nCPM)
- SPAG16: (cell type enhanced, 1818.4 nCPM)
- KIF24: (cell type enhanced, 76.2 nCPM)
- RGS21: (cell type enhanced, 3.9 nCPM)
- DZIP3 (DAZ interacting zinc finger protein 3): (cell type enhanced, 388.4 nCPM)
- HDAC8: (cell type enhanced, 159.3 nCPM)
- CERS1: (cell type enhanced, 185.1 nCPM)
- STIMATE: (cell type enhanced, 19.9 nCPM)
- C10orf105: (cell type enhanced, 48.4 nCPM)
- DUSP14 (dual specificity phosphatase 14): (cell type enhanced, 27.7 nCPM)
- ITIH4: (cell type enhanced, 8.4 nCPM)
- CROCC2: (cell type enhanced, 283.6 nCPM)
- APOBEC3D: (cell type enhanced, 2.7 nCPM)
- MSRA: (cell type enhanced, 286.7 nCPM)
- MYLK3: (cell type enhanced, 281.2 nCPM)
- NADK2: (cell type enhanced, 192.6 nCPM)
- FAT3: (cell type enhanced, 463.6 nCPM)
- PANK4: (cell type enhanced, 3.7 nCPM)
- PFDN5: (cell type enhanced, 46.3 nCPM)
- KDM4A (lysine demethylase 4A): (cell type enhanced, 36.0 nCPM)
- DNAAF10: (cell type enhanced, 55.4 nCPM)
- MRC2: (cell type enhanced, 93.0 nCPM)
- MTMR9: (cell type enhanced, 27.3 nCPM)
- PARN: (cell type enhanced, 91.5 nCPM)
- CCDC30: (cell type enhanced, 1267.3 nCPM)
- FAM216B (family with sequence similarity 216 member B): (cell type enhanced, 81.7 nCPM)
- TEKT4: (group enriched, 45.4 nCPM)
- NUP160: (cell type enhanced, 59.5 nCPM)
- GPM6A: (cell type enhanced, 1075.7 nCPM)
- SH3BGR: (cell type enhanced, 38.1 nCPM)
- MT3: (cell type enhanced, 78.8 nCPM)
- AXDND1: (cell type enhanced, 92.5 nCPM)
- MAPK10: (cell type enhanced, 2326.9 nCPM)
- CCPG1: (cell type enhanced, 119.6 nCPM)
- FAM86B1 (family with sequence similarity 86 member B1 (gene/pseudogene)): (cell type enhanced, 5.2 nCPM)
- CLTRN: (cell type enhanced, 4.3 nCPM)
- CC2D2A (coiled-coil and C2 domain containing 2A): (cell type enhanced, 273.3 nCPM)
- GDPD1: (cell type enhanced, 55.7 nCPM)
- FBXL2: (cell type enhanced, 316.1 nCPM)
- GINS3: (cell type enhanced, 68.8 nCPM)
- DRC10: (cell type enhanced, 62.9 nCPM)
- LTB4R (leukotriene B4 receptor): (cell type enhanced, 6.0 nCPM)
- TSNAXIP1: (cell type enhanced, 63.1 nCPM)
- NSMF: (cell type enhanced, 192.3 nCPM)
- ADAMTS13: (cell type enhanced, 14.2 nCPM)
- DNAH6: (cell type enhanced, 1671.8 nCPM)
- ZMYND10: (cell type enhanced, 149.8 nCPM)
- KCNE1: (cell type enhanced, 94.3 nCPM)
- SLC17A8: (cell type enhanced, 11.6 nCPM)
- CEP63: (cell type enhanced, 61.9 nCPM)
- CFAP65: (cell type enhanced, 201.5 nCPM)
- NEK11: (cell type enhanced, 1378.7 nCPM)
- NEU1: (cell type enhanced, 7.0 nCPM)
- PRDM5 (PR/SET domain 5): (cell type enhanced, 177.9 nCPM)
- TP73: (cell type enhanced, 42.4 nCPM)
- WDR93: (cell type enhanced, 183.3 nCPM)
- FAM227A: (cell type enhanced, 303.9 nCPM)
- CNIH2: (cell type enhanced, 24.7 nCPM)
- RSPH10B2: (cell type enhanced, 29.3 nCPM)
- EFHB: (cell type enhanced, 136.1 nCPM)
- VAX1: (cell type enhanced, 2.6 nCPM)
- INO80D: (cell type enhanced, 55.7 nCPM)
- PUF60: (cell type enhanced, 34.0 nCPM)
- SNX14: (cell type enhanced, 157.8 nCPM)
- PALM: (cell type enhanced, 82.6 nCPM)
- SPEF2: (cell type enhanced, 1033.1 nCPM)
- LY6H: (cell type enhanced, 26.6 nCPM)
- CFAP418: (cell type enhanced, 44.9 nCPM)
- NPHP4: (cell type enhanced, 85.4 nCPM)
- COG5: (cell type enhanced, 148.6 nCPM)
- CCDC78: (group enriched, 131.7 nCPM)
- PRORP (protein only RNase P catalytic subunit): (group enriched, 62.1 nCPM)
- FBXO36: (cell type enhanced, 117.5 nCPM)
- HSPA12A: (cell type enhanced, 222.1 nCPM)
- MRPL12: (cell type enhanced, 9.1 nCPM)
- CFAP107: (cell type enhanced, 137.1 nCPM)
- BBS2: (cell type enhanced, 110.0 nCPM)
- FNDC1: (cell type enhanced, 92.0 nCPM)
- NMBR (neuromedin B receptor): (cell type enhanced, 10.9 nCPM)
- TMPRSS5: (cell type enhanced, 38.5 nCPM)
- SLC9C2: (cell type enhanced, 326.4 nCPM)
- TTC8: (cell type enhanced, 269.6 nCPM)
- SVEP1: (cell type enhanced, 122.0 nCPM)
- KNDC1: (cell type enhanced, 188.2 nCPM)
- EPCIP (exosomal polycystin 1 interacting protein): (group enriched, 37.6 nCPM)
- PMF1: (cell type enhanced, 18.4 nCPM)
- C21orf58: (cell type enhanced, 74.7 nCPM)
- WNT8A: (cell type enhanced, 3.0 nCPM)
- FOXO6: (cell type enhanced, 5.9 nCPM)
- SYT10: (cell type enhanced, 120.5 nCPM)
- PTPRK (protein tyrosine phosphatase receptor type K): (cell type enhanced, 554.5 nCPM)
- FNDC7: (cell type enriched, 38.9 nCPM)
- VPS52: (cell type enhanced, 18.8 nCPM)
- PSD2: (group enriched, 127.5 nCPM)
- NPIPB3: (cell type enhanced, 3.2 nCPM)
- DNAH9: (cell type enhanced, 3138.6 nCPM)
- TBC1D19: (cell type enhanced, 225.6 nCPM)
- POTEE: (group enriched, 22.6 nCPM)
- PLEKHA5: (cell type enhanced, 2159.6 nCPM)
- SYNGAP1: (cell type enhanced, 90.7 nCPM)
- ZMYM3: (cell type enhanced, 44.4 nCPM)
- KRTAP5-10 (keratin associated protein 5-10): (cell type enhanced, 1.5 nCPM)
- CSMD3: (group enriched, 1548.8 nCPM)
- KCNMB4: (cell type enhanced, 89.8 nCPM)
- ZNF816: (cell type enhanced, 2.3 nCPM)
- ANKRD30BL: (cell type enhanced, 159.0 nCPM)
- LY6E: (cell type enhanced, 15.6 nCPM)
- ERCC5: (group enriched, 15.8 nCPM)
- MASP1: (cell type enhanced, 42.5 nCPM)
- TBCE: (cell type enhanced, 1.0 nCPM)
- KCNMB2: (group enriched, 1528.9 nCPM)
- CFAP144: (cell type enhanced, 183.5 nCPM)
